# focal segmental glomerulosclerosis 8

Organism: Danio rerio
Source: Alliance of Genome Resources disease annotations
Evidence codes: IEA electronic annotation

A focal segmental glomerulosclerosis that has material basis in an autosomal dominant mutation of the ANLN gene on chromosome 7p14.2.

Associated genes (2):
- anln (anillin, actin binding protein): implicated via orthology, IEA based on ANLN (Hsa)
- anln2 (anillin, actin binding protein 2): implicated via orthology, IEA based on ANLN (Hsa)

Identifier: DOID:0111133
Synonyms: ANLN-related condition; FSGS8
Parent terms: is a autosomal dominant disease; is a focal segmental glomerulosclerosis
